Organism: Bos taurus
Source: Gene Ontology annotations
Aspect: cellular component
Evidence codes: IEA electronic annotation

Genes annotated directly (2):
- IL6ST (interleukin 6 cytokine family signal transducer): part of, IEA
- OSMR (oncostatin M receptor): part of, IEA

GO term: type I oncostatin-M receptor complex
A heterodimeric receptor for the cytokine oncostatin-M (OSM). In humans the receptor complex is made up of the gene products gp130 and OSMR-beta.
Identifier: GO:0005900
Parent terms: is a plasma membrane signaling receptor complex
